snRNA transcription by RNA polymerase III
Rattus norvegicus, Gene Ontology annotations

The synthesis of small nuclear RNA (snRNA) from a DNA template by RNA Polymerase III (Pol III), originating at a Pol III promoter.

Identifier: GO:0042796
Synonyms: snRNA transcription from Pol III promoter; snRNA transcription from RNA polymerase III promoter
Parent terms: is a transcription by RNA polymerase III; is a snRNA transcription
Aspect: biological process
Evidence codes: IBA biological aspect of ancestor; IEA electronic annotation; ISO sequence orthology

Genes annotated directly (7):
- Snapc4 (small nuclear RNA activating complex, polypeptide 4): involved in, IBA; IEA; ISO
- Polr3b (RNA polymerase III subunit B): involved in, ISO
- Ice2 (interactor of little elongation complex ELL subunit 2): involved in, IBA; IEA; ISO
- Snapc3 (small nuclear RNA activating complex, polypeptide 3): involved in, IBA
- Ell (elongation factor for RNA polymerase II): involved in, IEA; ISO
- Ice1 (interactor of little elongation complex ELL subunit 1): involved in, IEA; ISO
- Zc3h8 (zinc finger CCCH type containing 8): involved in, IEA; ISO
